Organism: Homo sapiens
Source: Enrichr library Jensen COMPARTMENTS
Set type: proteins located in a subcellular compartment
Resource: http://compartments.jensenlab.org/

Genes (9):
TNRC6C TNRC6A PNRC2 XRN1 EDC3 DCP2 LSM1 EDC4 PATL1

Set: Dcp1-Dcp2 complex
